PD181839
Homo sapiens, Probes & Drugs

Targets (5):
- CA1 (carbonic anhydrase 1): biochemical pActivity 6.51
- CA9 (carbonic anhydrase 9): biochemical pActivity 6.34
- CA2 (carbonic anhydrase 2): biochemical pActivity 6.98
- CA12 (carbonic anhydrase 12): biochemical pActivity 7.96
- PTGS2 (prostaglandin-endoperoxide synthase 2): biochemical pActivity 5.54
